Organism: Danio rerio
Source: ZFIN single-gene phenotypes, by affected structure or process
Aspect: zebrafish anatomy

Genes whose perturbation gives this phenotype (1):
- piwil2 (piwi-like RNA-mediated gene silencing 2): (decreased amount) AB + MO1-piwil2 ZDB-PUB-110609-33

Phenotype: noninvoluting endocytic marginal cell cluster
The NEM cell cluster lies in a superficial position of the dorsal blastoderm margin encompassing EVL cells and one or two layers of underlying deep cells. Unlike other marginal blastomeres, cells in this cluster do not participate in involution.
Identifier: ZFA:0001126
Synonyms: NEM; noninvoluting endocytic marginal cells
Parent terms: is a portion of tissue; part of margin
